Organism: Homo sapiens
Source: ChEA3 tissue library, lung
Content: genes co-expressed with the factor in samples of this tissue

Co-expressed genes (300):
UBA2, URI1, PHKA1, INTS2, HSPA9, TCEA1, ECT2, DARS2, CKAP5, JADE3, IPO7, XPOT, MRPS35, KIF11, SELENOI, TOP2A, XPO1, MTFR1, EPRS1, DHX9, TWF1, BAZ1B, HAUS6, MTIF2, CEBPZ,
SMC4, ARHGAP11A, IARS1, IBTK, TMPO, SMC3, NQO1, DHX40, EIF2S3, HLTF, PSAT1, TFAM, WDCP, CCT2, IARS2, NONO, ACLY, FAM199X, RAD50, TASOR2, CNTN1, SMC1A, FANCI, SLC38A1, TPR,
MAPK6, ELP1, SSRP1, AC090094.1, SMG8, GSR, CEP55, SF3B3, SET, KIF23, IDE, HEATR1, SUPT16H, LGR4, CCT7, RAB10, GINS1, SRSF1, CEBPG, RABEP1, EFTUD2, NCOA3, RPS7, TSR1, NACA,
ZNF507, DNA2, AARS1, RHPN2, URB2, ZFP91, SMYD5, TRUB1, CENPF, RRM1, U2SURP, PRC1, KIF21A, NRCAM, SMC2, ASPM, TOPBP1, DCBLD2, AP2B1, ESF1, RRP1B, CCT3, GEMIN5, LDHB, ZBTB39,
KIF5B, TOMM70, RPS17, DDX23, ALDH1A1, AAGAB, NLN, UCK2, KIF14, INTS14, RRN3, TRIM16, IMMT, ATP8A2P1, DDX21, DHX33, RPL6, CARNMT1, ANKRD27, MYO1E, LDAH, FIGNL1, KPNB1, SPAG5, CAD,
LPGAT1, NUP205, TARS1, ASPNAT, C1QBP, WASHC5, UTP20, CANX, IPO5, MAP7, EIF2A, FUBP1, FBL, ENTR1, NOLC1, NDC1, CLTC, HMMR, POLA1, RUMY3, AHCY, TMED2, FAM81A, STT3B, DDX46,
TOP2B, INTS7, LINC00328-2P, UGDH, PDIA6, LRRC59, PPM1G, RBBP7, AMIGO2, CYB5B, SAE1, MTNAP1, TSSK5P, CNOT1, TIMELESS, SMC6, PBK, HSPA4, MAK16, NAT10, MIS12, RBM27, EIF3E, CBX1, RFWD3,
YWHAG, NCBP1, CLPX, KPNA2, HTATSF1, EIF3A, PDCD11, MSH6, XPO7, SLC39A14, KRT81, RPL26, SMARCAD1, XRCC5, ZNF607, NUP160, HNRNPL, RP11-173M1.5, AKR1B10, RNF20, SLC10A4, NAA15, THAP12, PAICS, PFN2,
ATP2B1, CENPE, CAPRIN1, SPAST, GTF3C3, TTK, PPP1CC, GART, PKM, LIN9, LIG3, ERMP1, MID1, PLPP6, MSTO1, TNPO1, GMPS, MAP7D2, ETAA1, MSH2, ANAPC1, GCN1, GABRA5, ACBD5, RP11-210N13.1,
TWNK, SPDL1, DENR, MCM4, IDH1, BLTP2, RACGAP1, TBX18, COPB1, PTPN11, NUP133, RP11-501C14.7, AKR1C3, AHCTF1, WDR88, KLHL23, SCML2, PDIA4, BLM, ACSL3, LRP6, ATP2A2, SASS6, NETO2, FBXO17,
RBM12, NUF2, RPL23AP42, SUZ12, ATRN, DNAJA3, KIF20B, PPP5C, UBQLN4, CDK1, NRG1, HSPD1, MTHFD2, POLR2B, FAM169A, UBFD1, STRN, YWHAQ, PTGES3, MTREX, BUB1B, PCNA, EIF4B, GABRB3, TXNRD1,
UTP25, ICE1, SYNCRIP, FADS1, NCAPG, RAD23B, DHX15, ANP32A, SLC25A13, HNRNPR, ZNF300, CCT8, STIP1, GALNT7, NUCLEOLIN, ZFR, VCP, CSE1L, UBTF, HUWE1, RP5-862P8.2, INTS8, CASK, ZNF280A, XRN2

Transcription factor: ZNF146 (zinc finger protein 146)
